# ST18 (ST18 C2H2C-type zinc finger transcription factor)

Organism: Homo sapiens
Source: ChEA3 tissue library, ovary
Content: genes co-expressed with the factor in samples of this tissue

Co-expressed genes (300):
RYR3, LRRC37A3, CATSPER2P1, CD1C, SCN10A, GAD2, DNTT, OR11H12, SPDYE4, RP11-440D17.1, OR52B6, CMA1, TOX4P1, TRAV34, ADAM30, FAM194C, TRPA1, SELP, POLR2KP2, TRGJ1, TRGJ2, SMG1P4, RP11-1223D19.1, AC171558.2, TG,
AMY2A, TRIM42, RP11-404J24.1, KRTAP25-1, TRGJP2, ADAD1, OR51A7, PDZK1P1, ANKRD30A, DEFB115, KRTAP20-3, AMY2B, NBPF13P, SCN11A, MUC12, OR51B6, OR10A2, CHIA, SHOC1, OR6K6, WFDC9, KCNK18, NPIPB6, OR2T6, RP11-419L20.2,
DEFB121, OR2Z1, IFNA7, ADGRE4P, OR6C1, OR2W1, OR4C10P, ELSPBP1, OR51D1, OR4C13, UBTFL7, SPAM1, OR4X1, BPIFB6, OR2H1, TOPAZ1, OR51T1, OR52K1, DEFB118, FABP9, SEPTIN14P1, TECTB, LACRT, AC093616.4, TAS2R9,
LGALS16, SPATA16, GLT6D1, MAS1L, RP11-652G5.1, OR52J3, KRTAP19-7, EI24P2, OTOL1, SSU72L3, NBPF20, GOLGA8F, SPDYE15, OR5K3, RIT2, OR6C3, OR4F4, DNAH12, TNP1, AWAT1, ANKRD20A4P, TRAV8-5, SPINT4, OR1A2, SLC15A5,
VN2R1P, RP11-294C11.7, CCNYL3, SPZ1, OR2T34, OR4C9P, OR5H1, OR2T33, RP13-157F18.2, PRAMEF4, SATL1, IFNA4, API5P2, OR1B1, OR4C3, BPI, OR4F21, SLC4A10, OR4C5, PRAMEF10, OR10A5, OR51K1P, NMS, RP11-163O19.1, TAS2R7,
OR52E2, CYLC1, NBPF9, GOLGA8R, OR5BS1, OR10J5, OR52B2, KLRC2, RP4-801G22.2, FRMPD2B, IGKV1OR1-1, GSTA7P, RSPO2, LALBA, NAIP, SPANXN4, RP11-367J7.4, SEMG1, OR2AK2, DEFB108A, OR4F17, OR4M1, TAS2R8, OR52I2, RP11-652G5.2,
OR52W1, PLCZ1, UOX, OR56B2, IL36B, OR1D2, TRIM51DP, PARGP1, MEP1B, TARDBPP2, OR4F8P, ZC2HC1B, OR13C3, OR2M2, OR51G1, FABP12, CABS1, OR6C4, ZFHX4, RP11-481N16.1, OR4G2P, OR4X2, OR6K4P, PPIP5K1, USP17L11,
ABBA01000934.1, OVCH1, RP11-137P24.5, PSMA8, CNTN6, REXO1L2P, CR1L, IFNA10, CTD-3187F8.12, DEFB104A, GOLGA6D, GRIA1, SPDYE22P, OR4N2, OR51A4, OR5H5P, OR8A1, GABRR3, OR12D1, ZNF705A, PPIAL4F, OR3A4P, OR56B1, OR1E2, OR52A5,
PLSCR5, SUMO1P1, IGKV1OR2-118, NOX3, SPANXN3, SLC9B1, RP11-754I20.3, TRIM64C, SI, DEFB109B, CSMD3, NBPF5P, FAM106C, OR10Z1, OR4F28P, ACCSL, ERVV-1, OR4K15, OR4K8P, OR10H4, OR2D2, OR56A5, RP11-758G22.2, OR5H7P, RGPD8,
OR2T12, DAZL, PRAMEF33, PRAMEF6, DEFB104B, PATE1, OR10T2, CTD-2132H18.5, LUZP4, UBTFL5, RP11-294C11.8, OR2T4, GOT1L1, OR14C36, ENTHD1, OR6C75, SAXO1, SMG1P1, MYH8, GPR139, OR8B12, RP11-294C11.9, OR4K13, CCDC175, OR4M2,
OR52D1, DEFB106B, RHAG, OR6Y1, S100A7P3, OR6C2, CPO, OR4H12P, RP11-119D9.4, SPRR4, KIR3DL2, CABP5, TCP11X3P, OR4F3, ADAM7, OR10J2P, AMBN, KIR3DL1, RP11-492D6.3, GPRC6A, RP11-1396O13.14, PRPS1L1, NBPF7P, TPTE2P3, OR5H3P,
EDDM3A, ANKRD30B, DAO, NLRP14, OR2T2, DGAT2L6, PTPN20CP, MGAM2, RP11-294C11.1, SPATA31D3, PRAMEF31P, OR1L1, NUP210L, ATP13A5, DCT, TSBP1, KRTAP11-1, SPDYE7P, ZP2, SP140, KIR3DP1, C1orf94, RP4-614C10.3, OR2L5, NF1P1
